succinyl-CoA hydrolase activity
Sus scrofa, Gene Ontology annotations

Catalysis of the reaction: H2O + succinyl-CoA = CoA + H+ + succinate.

Identifier: GO:0004778
Parent terms: is a acyl-CoA hydrolase activity
Aspect: molecular function
Evidence codes: IEA electronic annotation

Genes annotated directly (1):
- ACOT8 (acyl-CoA thioesterase 8): enables, IEA
